# PBMC-L2-Plasmablast

Organism: Homo sapiens
Source: Enrichr library Azimuth 2023
Set type: marker genes of a cell type
Resource: https://azimuth.hubmapconsortium.org/

Genes (9):
CPNE5, DERL3, MZB1, NT5DC2, PLAAT2, POU2AF1, TNFRSF13B, TNFRSF17, TXNDC5
